Organism: Homo sapiens
Source: Harmonizome dataset CTD Gene-Chemical Interactions
Set type: chemical
Association: gene-chemical associations by manual literature curation
Measurement: association by literature curation

Genes (9):
ADRA1A, MAPK3, TJP1, TGFB1, ACTA2, EDN1, EGF, MAPK1, TH

Gene set: Ro 32-0432
Link: http://ctdbase.org/detail.go?type=chem&acc=C085989
